PMC5817863 F1
Homo sapiens, Enrichr library PFOCR Pathways 2023

Study: PMC5817863
Set type: genes read from a pathway figure of a published paper
Resource: https://pfocr.wikipathways.org/

Genes (10):
- TIMELESS (timeless circadian regulator)
- CLOCK (clock circadian regulator)
- PER1 (period circadian regulator 1)
- CRY1 (cryptochrome circadian regulator 1)
- NPAS2 (neuronal PAS domain protein 2)
- RORB (RAR related orphan receptor B)
- BMAL1 (basic helix-loop-helix ARNT like 1)
- NR1D1 (nuclear receptor subfamily 1 group D member 1)
- RORA (RAR related orphan receptor A)
- CSNK1E (casein kinase 1 epsilon)
